# proteasome core complex, beta-subunit complex

Organism: Caenorhabditis elegans
Source: Gene Ontology annotations
Aspect: cellular component
Evidence codes: IBA biological aspect of ancestor; IEA electronic annotation; ISS sequence or structural similarity

The proteasome core subcomplex that constitutes the two inner rings of the proteasome core complex. An example of this component is found in Mus musculus.

Genes annotated directly (7):
- pbs-3 (Proteasome subunit beta type-3): part of, IEA; ISS; IBA
- pbs-7 (Proteasome subunit beta): part of, IBA; IEA
- pbs-5 (Proteasome subunit pbs-5): part of, IBA
- pbs-6 (Proteasome subunit beta type-1): part of, ISS; IBA
- pbs-1 (Proteasome subunit beta): part of, IBA
- pbs-4 (Proteasome subunit beta type-2): part of, ISS; IBA
- pbs-2 (Proteasome subunit beta): part of, IBA

Identifier: GO:0019774
Parent terms: is a protein-containing complex; part of intracellular anatomical structure; part of proteasome core complex
